Organism: Danio rerio
Source: ZFIN single-gene phenotypes, by affected structure or process
Aspect: biological process

Genes whose perturbation gives this phenotype (1):
- gdf9 (growth differentiation factor 9): (disrupted) gdf9<umo18/umo18> ZDB-PUB-221216-26

Phenotype: male germ-line sex determination
The determination of sex and sexual phenotype in a male organism's germ line.
Identifier: GO:0019100
Parent terms: is a primary sex determination, germ-line; is a germ-line sex determination; is a male sex determination
